cellular response to pH
Canis lupus familiaris, Gene Ontology annotations

Any process that results in a change in state or activity of a cell (in terms of movement, secretion, enzyme production, gene expression, etc.) as a result of a pH stimulus. pH is a measure of the acidity or basicity of an aqueous solution.

Identifier: GO:0071467
Parent terms: is a response to pH; is a cellular response to abiotic stimulus
Child terms with annotated genes: cellular response to acidic pH (13); cellular response to alkaline pH (1)
Aspect: biological process
Evidence codes: IBA biological aspect of ancestor; IEA electronic annotation

Genes annotated directly (1):
- GPR68 (G protein-coupled receptor 68): involved in, IBA; IEA

Genes annotated directly: involved in, IEA (6):
KCNK18 GPLD1 GJA1 HVCN1 PKD2L1 MCOLN1

Further genes annotated to more specific terms (12):
GNAQ GPR4 GPR65 INSRR KCNK3 KCNK4 KCNK9 SCNN1A SCNN1B SCNN1G SLC9A1 TRPV1
